Phenotype: Repetitive compulsive behavior
Species: Homo sapiens
Database: Human Phenotype Ontology gene annotations
Identifier: HP:0008762
Synonyms: Repetitive compulsive behaviour
Parent terms: is a Restricted or repetitive behaviors or interests

Genes with this phenotype in their diseases (13):
- AUTS2 (activator of transcription and developmental regulator AUTS2): Autism spectrum disorder due to AUTS2 deficiency (ORPHA:352490, frequent)
- DNAJC19 (DnaJ heat shock protein family (Hsp40) member C19): Dilated cardiomyopathy with ataxia (ORPHA:66634, very rare)
- FOXP1 (forkhead box P1): FOXP1 Syndrome (ORPHA:391372, frequent)
- GRN (granulin precursor): GRN-related frontotemporal lobar degeneration with Tdp43 inclusions (OMIM:607485)
- IFNG (interferon gamma): Tuberous sclerosis complex (ORPHA:805, frequent)
- MECP2 (methyl-CpG binding protein 2): intellectual developmental disorder, X-linked, syndromic, Lubs type (OMIM:300260, 9/9)
- NR2F1 (nuclear receptor subfamily 2 group F member 1): Optic atrophy-intellectual disability syndrome (ORPHA:401777, occasional)
- SPTBN1 (spectrin beta, non-erythrocytic 1): developmental delay, impaired speech, and behavioral abnormalities (OMIM:619475, 1/29)
- SYT1 (synaptotagmin 1): Infantile hypotonia-oculomotor anomalies-hyperkinetic movements-developmental delay syndrome (ORPHA:522077, frequent)
- TRANK1 (tetratricopeptide repeat and ankyrin repeat containing 1): Kleine-Levin syndrome (ORPHA:33543, frequent)
- TSC1 (TSC complex subunit 1): Tuberous sclerosis complex (ORPHA:805, frequent)
- TSC2 (TSC complex subunit 2): Tuberous sclerosis complex (ORPHA:805, frequent)
- WDR26 (WD repeat domain 26): Intellectual disability-seizures-abnormal gait-facial dysmorphism syndrome (ORPHA:513456, occasional)
